# Magnesium Salicylate Action Pathway

Organism: Rattus norvegicus
Source: PathWhiz, Enrichment Map gene sets
Note: members projected from human orthologs

Genes (25):
Prxl2b, Cbr1, Tbxas1, Cyp2b2, Cyp2u1, Ptges, Ptgs1, Cyp2e1, Ptgds, Alox15b, Lta4h, Gpx1, Cyp4f4, Ltc4s, Ephx2, Akr1c3, Ptgis, Ptgs2, Alox15, Cyp4f17, Cyp4f18, Alox12, Cyp2j4, Alox12b, Alox5

Identifier: PW000675
